Vascular endothelial growth factor D (VEGFD)
Therapeutic Target Database, clinical trial target

Gene: VEGFD
Synonyms: c-Fos-induced growth factor; VEGFD; VEGF-D; FIGF
Class: Growth factor
Function: Growth factor active in angiogenesis, lymphangiogenesis and endothelial cell growth, stimulating their proliferation and migration and also has effects on the permeability of blood vessels. May function in the formationof the venous and lymphatic vascular systems during embryogenesis, and also in the maintenance of differentiated lymphatic endothelium in adults. Binds and activates VEGFR-2 (KDR/FLK1) and VEGFR-3 (FLT4) receptors.

Drugs by highest clinical status
Phase 2: OPT-302
Discontinued in Phase 1/2: EG-016 (modulator); EG-011 (modulator)
